microRNA set: mitochondrial fatty acid beta-oxidation of saturated fatty acids
Species: Homo sapiens
Database: miEAA, miRPathDB Reactome mature

microRNAs (2):
- hsa-miR-1-3p
- hsa-miR-124-3p
